Organism: Homo sapiens
Source: Enrichr library Rummagene kinases
Set type: gene sets mined from supplementary tables of open-access papers
Resource: https://rummagene.com/

Genes (134):
H4C6, SNRNP25, FAABTP, RUMY3, PMP22, STC1, POGLUT2, BIRC5, DLGAP5, FNTB, CRY1, FANCA, H4C4, FANCD2, EXO1, EFEMP1, TK1, CCNF, SPC25, NCOA5, RUMY1, RNASEH2A, H4C2, POLR1G, MKI67,
CDC45, NR5A2, H4C8, E2F8, BORCS7, CHURC1-FNTB, BRINP3, NMU, S100A9, RBM14, FEN1, RUMY2, ESCO2, NCAPG2, PCDH19, THBS1, TRMU, CDC6, PRKAR1B, H4C12, H4C9, S100A7A, CENPI, NR4A3, CNIH2,
RUMY4, HMMR, DEPDC1, C8orf44-SGK3, DSN1, LRRN1, NCAPG, SPAG5, GINS1, CCL2, SRM, RAB31, POLE4, LANCL2, ARHGEF39, GTSE1, CDCA3, KIF2C, S100A7P3, RBM14-RBM4, TIMELESS, SLC25A25, KIF4A, POLR2E, TOMM40,
ADORA1, H4C14, CLSPN, NT5DC2, H4C3, MMP16, USP5, BUB1, TFF1, HBA2, POLE2, CCNE2, GINS2, CDCA8, H4C11, REEP1, S100A7, DDIAS, LMNB1, NCAM2, HBA1, TCF19, H4C16, GINS3, H4C5,
KIF4B, H4C1, MCM10, PUS7L, COQ2, H4C15, DDX56, S100A8, NDUFA6, GUCY1A2, CDC25A, KIF14, ELOVL4, NR4A1, TOE1, MPDU1, TIMM50, E2F7, UHRF1, AADAT, RRM2, SGK3, GAL, H4C13, DOCK10,
ZWINT, TEX14, OLFM1, PTPRG, RNFT2, NDC80, SKP2, KIF20A, DDX39A

Gene set: PMC8933915-12935 2022 2542 MOESM1 ESM.xlsx-MCF-7-MET Vs MCF-7 CTR-Unnamed 7 MET
Study: PMC8933915
